# regulation of CD8-positive, alpha-beta T cell proliferation

Organism: Xenopus tropicalis
Source: Gene Ontology annotations
Aspect: biological process
Evidence codes: ISS sequence or structural similarity

Any process that modulates the frequency, rate or extent of CD8-positive, alpha-beta T cell proliferation.

Genes annotated directly (1):
- sh3rf1 (SH3 domain containing ring finger 1): acts upstream of or within, ISS

Identifier: GO:2000564
Parent terms: is a regulation of alpha-beta T cell proliferation; is a regulation of CD8-positive, alpha-beta T cell activation
Regulates: regulates CD8-positive, alpha-beta T cell proliferation
